# negative regulation of 1-phosphatidyl-1D-myo-inositol 4,5-bisphosphate biosynthetic process

Organism: Saccharomyces cerevisiae S288C
Source: Gene Ontology annotations
Aspect: biological process
Evidence codes: IGI genetic interaction; IMP mutant phenotype

Any process that stops, prevents or reduces the frequency, rate or extent of 1-phosphatidyl-1D-myo-inositol 4,5-bisphosphate biosynthetic process.

Genes annotated directly (1):
- OPY1 (Opy1p): involved in, IGI with INP51, INP52, INP53 PMID:22562153; IGI with MSS4 PMID:22562153; IMP PMID:22562153

Identifier: GO:1902647
Synonyms: down regulation of 1-phosphatidyl-1D-myo-inositol 4,5-bisphosphate anabolism; down regulation of 1-phosphatidyl-1D-myo-inositol 4,5-bisphosphate biosynthesis; down regulation of 1-phosphatidyl-1D-myo-inositol 4,5-bisphosphate biosynthetic process; down regulation of 1-phosphatidyl-1D-myo-inositol 4,5-bisphosphate formation; down regulation of 1-phosphatidyl-1D-myo-inositol 4,5-bisphosphate synthesis; down-regulation of 1-phosphatidyl-1D-myo-inositol 4,5-bisphosphate anabolism
Parent terms: is a negative regulation of phospholipid biosynthetic process; is a regulation of 1-phosphatidyl-1D-myo-inositol 4,5-bisphosphate biosynthetic process
Regulates: negatively regulates 1-phosphatidyl-1D-myo-inositol 4,5-bisphosphate biosynthetic process
